GO term: mitotic spindle astral microtubule end
Species: Candida albicans SC5314
Database: Gene Ontology annotations
Description: Any microtubule end that is part of a mitotic spindle astral microtubule.
Identifier: GO:1905721
Synonyms: mitotic spindle astral microtubule tip
Parent terms: is a microtubule end; part of mitotic spindle astral microtubule
Aspect: cellular component
Evidence codes: IEA electronic annotation

Genes annotated directly (1):
- CAALFM_C307770CA (uncharacterized protein): located in, IEA
